Gene list: AHCY
Species: Homo sapiens
Database: Harmonizome dataset Pathway Commons Protein-Protein Interactions
Description: adenosylhomocysteinase. S-adenosylhomocysteine hydrolase belongs to the adenosylhomocysteinase family. It catalyzes the reversible hydrolysis of S-adenosylhomocysteine (AdoHcy) to adenosine (Ado) and L-homocysteine (Hcy). Thus, it regulates the intracellular S-adenosylhomocysteine (SAH) concentration thought to be important for transmethylation reactions. Deficiency in this protein is one of the different causes of hypermethioninemia. Alternatively spliced transcript variants encoding different isoforms have been found for this gene. [provided by RefSeq, Jun 2009] (NCBI Entrez Gene Database, 191)
Link: http://www.ncbi.nlm.nih.gov/gene/191
Set type: interacting protein
Association: protein-protein associations from low-throughput or high-throughput protein-protein interaction data
Measurement: association by data aggregation

Genes (1176):
AARS1, ABCD1, ACACA, ACADM, ACADVL, ACAT2, ACLY, ACOT8, ACOT9, ACOX1, ACTA1, ACTA2, ACTB, ACTBL2, ACTC1, ACTG1, ACTG2, ACTN1, ACTN2, ACTN3, ACTN4, ADK, ADORA2A, AFG3L2, AGL,
AGO1, AGO2, AGO3, AGPAT5, AHNAK, AHSA1, AHSG, AIFM1, AIMP1, ALAD, ALB, ALDH18A1, ALDH1B1, ALDH1L2, ALDH2, ALDH3A2, ALDH9A1, ALDOA, ALDOC, ALMS1, ALYREF, AMPD1, ANAPC1, ANK2, ANXA1,
ANXA2, ANXA3, ANXA4, ANXA5, ANXA7, AP1B1, AP2A1, AP2A2, AP2B1, AP2M1, AP3B1, APEH, APMAP, APOBEC3B, ARF1, ARF3, ARF4, ARG1, ARHGAP4, ARHGEF12, ARHGEF2, ARHGEF7, ASB16, ATAD1, ATAD3A,
ATAD3C, ATF2, ATG3, ATG4A, ATG4B, ATG7, ATIC, ATL3, ATP1A1, ATP1A2, ATP1A3, ATP1A4, ATP2A1, ATP2A2, ATP2A3, ATP2B1, ATP2B2, ATP2B3, ATP2B4, ATP4A, ATP5F1A, ATP5F1B, ATP5F1C, ATP5MG, ATP5PO,
ATP6V1A, ATP6V1B2, ATP6V1H, ATXN10, AURKA, BABAM2, BAG4, BAG6, BASP1, BCAP31, BCAR3, BCAS2, BCKDHA, BEND5, BRIX1, BSG, BUB3, BZW2, C10orf90, C18orf32, C1QBP, C8orf33, CACYBP, CAD, CALM1,
CALML5, CALR, CALU, CAMK2D, CAND1, CANX, CAP1, CAPN2, CAPZA1, CAPZB, CARD9, CARM1, CARS1, CAT, CBR1, CBR3, CBS, CCDC9, CCNT1, CCT2, CCT3, CCT4, CCT5, CCT6A, CCT7,
CCT8, CD44, CDC37, CDC5L, CDK2, CDK4, CFL1, CHD4, CHI3L1, CHTOP, CIRBP, CIZ1, CKAP4, CKB, CLGN, CLIC1, CLINT1, CLPX, CLTC, CLTCL1, CNN3, CNOT10, CNOT11, CNOT3, COA6,
COLGALT1, COPA, COPB1, COPB2, COPE, COPG1, COPG2, COPS5, CORO1C, CORO7, COXFA4, CPAP, CPSF1, CPSF6, CPSF7, CPT1A, CRKL, CS, CSDE1, CSE1L, CSNK2A1, CSNK2A2, CSTA, CSTB, CSTF3,
CTNNB1, CTNND1, CTPS1, CTPS2, CTSA, CTSD, CTTN, CUL1, CUL3, CUL4A, CUL4B, CUL9, CYB5R4, CYC1, CYCS, CYFIP1, CYFIP2, CYP2C8, CYP4Z2P, CYRIA, CYRIB, DAB2, DAP3, DARS1, DARS2,
DAZAP1, DCD, DCTN2, DDB1, DDOST, DDX1, DDX17, DDX20, DDX21, DDX24, DDX27, DDX39B, DDX3X, DDX3Y, DDX4, DDX41, DDX5, DENND3, DES, DGAT2L7P, DHCR24, DHCR7, DHX15, DHX30, DHX57,
DHX8, DHX9, DKC1, DLAT, DLD, DLST, DNAAF4, DNAJA1, DNAJA2, DNAJA3, DNAJB1, DNAJB11, DNAJC10, DNAJC7, DNAJC9, DNM1, DNM1L, DNM2, DNM3, DOCK7, DOCK8, DOHH, DOK1, DPYSL2, DSC2,
DSG1, DSP, DUT, DYNC1H1, DYNC1I2, DYNC1LI1, DYNC1LI2, ECH1, EEF1A1, EEF1A1P5, EEF1A2, EEF1B2, EEF1D, EEF1G, EEF2, EFTUD2, EIF1B, EIF3A, EIF3B, EIF3C, EIF3D, EIF3E, EIF3F, EIF3H, EIF3K,
EIF3L, EIF3M, EIF4A1, EIF4A2, EIF4A3, EIF4G1, EIF4G3, EIF5A, EIF5A2, EIF5B, EIF6, ELAVL1, ELMO2, EML3, ENO1, ENO2, EPDR1, EPPK1, EPRS1, ERGIC3, ERH, ERLIN1, ERLIN2, ERO1A, ERP29,
ESYT1, ESYT2, EWSR1, EXOC5, EXOSC1, EXOSC10, EXOSC2, EXOSC4, EXOSC9, EZR, F7, F8, FAF2, FAM91A1, FAR1, FASN, FAU, FBL, FBXO6, FCHO2, FDFT1, FH, FKBP4, FKBP8, FLAD1,
FLCN, FLG, FLG2, FLNA, FLNB, FLNC, FNIP1, FOXC1, FOXK1, FOXK2, FSCN1, FTSJ3, FUBP1, FUS, FYCO1, G3BP1, GABARAP, GABARAPL1, GABARAPL2, GAK, GALK1, GANAB, GAPDH, GAR1, GARS1,
GART, GDI2, GFAP, GFM1, GFPT1, GFPT2, GGH, GLA, GLO1, GLS, GLUD2, GMDS, GMPPA, GMPS, GNA12, GNA13, GNAI2, GNAI3, GNAL, GNAO1, GNAS, GNAT3, GNB2, GNL3, GOLGA1,
GPC4, GPC6, GPI, GRB2, GRK2, GRK3, GRPEL1, GRSF1, GRWD1, GSN, GSTP1, GTF2I, GYG1, GYS1, H1-0, H1-10, H1-2, H1-4, H2AC4, H2AZ2, H2BC13, H2BC21, H4C6, HACD3, HADHA,
HADHB, HARS1, HAT1, HAX1, HBA2, HBD, HDAC5, HDGF, HEATR3, HECW2, HERC2, HEXA, HK1, HLA-B, HNRNPA0, HNRNPA1, HNRNPA2B1, HNRNPA3, HNRNPAB, HNRNPC, HNRNPCL1, HNRNPD, HNRNPDL, HNRNPF, HNRNPH1,
HNRNPH2, HNRNPH3, HNRNPK, HNRNPL, HNRNPM, HNRNPR, HNRNPU, HNRNPUL1, HNRNPUL2, HP1BP3, HPRT1, HSD17B10, HSD17B4, HSDL2, HSP90AA1, HSP90AA2P, HSP90AA4P, HSP90AB1, HSP90AB2P, HSP90AB4P, HSP90B1, HSPA1B, HSPA1L, HSPA4, HSPA4L,
HSPA5, HSPA6, HSPA7, HSPA8, HSPA9, HSPB1, HSPD1, HSPE1, HSPH1, HUWE1, IARS1, IDH1, IDH2, IFT54, IGF2BP1, IGF2BP2, IGF2BP3, IGHG2, IGHM, IGKV1-5, IKBIP, IKBKB, IKBKG, ILF2, ILF3,
ILKAP, IMMT, IMPDH2, IPO5, IPO7, IPO8, IPO9, IQCB1, IQGAP1, IQGAP2, IQSEC1, IRS4, ITGA2, ITGB1, ITGB2, ITGB4, JUP, KARS1, KBTBD6, KCNH2, KCTD12, KEAP1, KHDRBS1, KHSRP, KIF1C,
KIF5A, KIF5B, KIF5C, KLC1, KLHL12, KPNA2, KPNB1, KRT1, KRT10, KRT13, KRT14, KRT16, KRT17, KRT18, KRT2, KRT24, KRT27, KRT3, KRT4, KRT5, KRT6A, KRT6B, KRT6C, KRT7, KRT71,
KRT75, KRT76, KRT77, KRT78, KRT8, KRT82, KRT9, KTN1, KYAT3, LANCL1, LARP1, LARS1, LCP1, LDHA, LDHB, LETM2, LGALS3BP, LGALS7B, LGMN, LIMD1, LLGL1, LMAN2, LMNA, LPCAT1, LPCAT2,
LRPPRC, LRRC47, LRRC8C, LSM2, LTV1, LUC7L2, LYAR, M6PR, MACC1, MALT1, MAN1B1, MAP1A, MAP1B, MAP1LC3A, MAP1LC3B, MAP1S, MAP4, MAP7D1, MAPK1, MAPK13, MAPRE2, MARCKS, MARS1, MAT2A, MATR3,
MC1R, MCC, MCCC2, MCL1, MCM2, MCM3, MCM4, MCM5, MCM6, MDH2, MIF, MMP2, MOGS, MOV10, MPP2, MRPS11, MRPS14, MRPS22, MSH2, MSH6, MSN, MTA2, MTAP, MTHFD1, MTHFD1L,
MTREX, MYBBP1A, MYCBP2, MYDGF, MYH9, MYL6, MYO1B, MYO1E, MYO1F, MYO6, NACA, NAP1L1, NAP1L4, NASP, NBR1, NCAPG, NCKAP1L, NCOA5, NCOA7, NCSTN, NDUFS1, NEDD4, NEDD8, NEK1, NEK9,
NFAT5, NFKB1, NFU1, NIBAN1, NIF3L1, NIP7, NIPSNAP1, NIPSNAP2, NKRF, NME1, NME2P1, NOMO1, NONO, NOP2, NPM1, NRDC, NSF, NSFL1C, NSMAF, NUCLEOLIN, NUDC, NUDT1, NUDT16L1, NUDT21, NUP155,
NUP210, NUP214, NUP88, NXF1, OAT, OCIAD2, OGDH, OGDHL, OGFOD1, OLA1, OPLAH, OSBPL3, OSBPL6, OTULINL, P4HB, PABPC1, PABPC3, PABPC4, PABPN1, PAICS, PAK2, PAPSS1, PARP1, PARP4, PCBD1,
PCBP1, PCBP2, PCMT1, PCNA, PDCD6, PDCD6IP, PDHA1, PDHB, PDIA3, PDIA4, PDIA6, PDXK, PEF1, PFKL, PFKP, PFN1, PFN2, PGAM1, PGAM2, PGK1, PHB1, PHB2, PHGDH, PINX1, PIP,
PKM, PKP1, PLAA, PLEC, PLIN3, PLOD1, PLOD3, PLRG1, PLS1, PLS3, POF1B, POFUT2, POLD1, POLE, POLE3, POLE4, POLR1A, POLR2A, POLR2B, POT1, PPA1, PPA2, PPIA, PPIB, PPIF,
PPP1CA, PPP1CB, PPP1CC, PPP2CA, PPP2CB, PPP2R1A, PPP2R2A, PPP2R2B, PPT1, PRDX1, PRDX2, PRDX3, PRDX4, PRDX5, PRDX6, PRH2, PRKAA1, PRKACA, PRKACB, PRKAG1, PRKAR2A, PRKCD, PRKCI, PRKCZ, PRKD1,
PRKDC, PRMT1, PRMT5, PRPF19, PRPF38B, PRPF39, PRPF6, PRPF8, PRPH, PRR4, PRRC2C, PSIP1, PSMA6, PSMB1, PSMB2, PSMB5, PSMC3, PSMC4, PSMC5, PSMC6, PSMD1, PSMD11, PSMD12, PSMD13, PSMD14,
PSMD2, PSMD3, PSMD6, PSMD7, PSME3, PSPC1, PTBP1, PTK2B, PTPN1, PUF60, PUM2, PURA, PWP1, PXN, PYCR1, PYGL, QARS, QPCT, RAB11A, RAB14, RAB15, RAB1A, RAB2A, RAB2B, RAB33B,
RAB39A, RAB3GAP2, RAB7A, RAN, RANBP2, RANBP6, RARS1, RASSF1, RASSF5, RBBP4, RBBP6, RBM12B, RBM14, RBM15, RBM15B, RBM22, RBM28, RBM3, RBM34, RBM39, RBMX, RBMXL2, RCBTB1, RCC2, RCN2,
RDX, RFC5, RHOC, RNH1, RNMT, RNPEP, RNPS1, RO60, ROCK2, RPF2, RPL10, RPL10A, RPL10L, RPL11, RPL12, RPL13, RPL13A, RPL14, RPL15, RPL18, RPL18A, RPL19, RPL21, RPL22, RPL23,
RPL23A, RPL24, RPL26L1, RPL27, RPL28, RPL3, RPL30, RPL31, RPL36, RPL37A, RPL38, RPL4, RPL5, RPL6, RPL7, RPL7A, RPL7L1, RPL8, RPLP0, RPLP1, RPLP2, RPN1, RPS10, RPS13, RPS14,
RPS15A, RPS16, RPS17, RPS18, RPS19, RPS2, RPS20, RPS23, RPS24, RPS25, RPS3, RPS4X, RPS5, RPS6, RPS6KA1, RPS6KA2, RPS6KA3, RPS7, RPS8, RPS9, RPSA, RPTN, RRM1, RRP1, RRS1,
RSL1D1, RTCB, RTN4, RTRAF, RUVBL1, RUVBL2, S100A10, S100A11, S100A16, S100A2, S100A8, S100A9, SAFB, SAFB2, SAMHD1, SARNP, SARS1, SART3, SCAMP3, SCCPDH, SCFD2, SCYL1, SDC1, SDHA, SDHB,
SEC23A, SEC23B, SEC24A, SEC24B, SEC24C, SEC31A, SEC61A1, SEC63, SERBP1, SERPINA12, SERPINB13, SERPINB2, SERPINB3, SERPINB4, SERPINB6, SERPINB8, SERPINH1, SET, SF3A1, SF3B1, SF3B2, SF3B3, SFN, SFPQ, SFXN1,
SFXN3, SH3BP1, SHMT1, SHMT2, SIRT1, SLC16A1, SLC1A5, SLC25A12, SLC25A13, SLC25A24, SLC25A3, SLC25A5, SLC25A6, SLC2A1, SLC3A2, SLC7A5, SLK, SMARCB1, SMARCC2, SNRNP200, SNRNP70, SNRPA, SNRPB, SNRPC, SNRPD1,
SNRPD2, SNRPD3, SNRPE, SNRPG, SPAG17, SPATA7, SPTAN1, SPTBN1, SQOR, SQSTM1, SRP14, SRP9, SRPRA, SRPX, SRRM2, SRRT, SRSF1, SRSF10, SRSF2, SRSF3, SRSF4, SRSF5, SRSF7, SRSF9, SSB,
SSBP1, SSR4, STAT3, STBD1, STIP1, STK3, STK4, STRBP, STXBP2, SUB1, SUMO1, SUMO2, SUMO3, SUN2, SUPT16H, SURF4, SYNCRIP, TACSTD2, TAF15, TAGLN2, TARDBP, TARS1, TBC1D15, TBC1D2B, TBCE,
TCP1, TECR, TEFM, TENM3, TERF1, TEX10, TF, TFG, TFRC, TGM1, TGM3, THOC6, TIA1, TIAL1, TIMM50, TIMM9, TMED10, TMEM160, TMPO, TMX1, TNPO1, TNPO2, TNRC6B, TOP1, TP73,
TPI1, TPM1, TPM3, TPM4, TPP1, TPR, TRA2A, TRAF6, TRAP1, TRIM21, TRIM28, TRIM41, TRIO, TRIP13, TRPS1, TSLIG3B, TSR1, TSR2, TTN, TUBA1A, TUBA1C, TUBA3C, TUBA4A, TUBAL3, TUBB,
TUBB1, TUBB2A, TUBB2B, TUBB3, TUBB4A, TUBB4B, TUBB6, TUBB8, TUFM, TXN, TXNDC5, U2AF1, U2AF2, U2SURP, UBA1, UBA3, UBA52, UBA7, UBC, UBE2L3, UBE3C, UBR4, UNC80, UQCRC1, UQCRC2,
USP15, USP9X, VAPA, VARS1, VBP1, VCP, VDAC1, VDAC2, VDAC3, VIM, VPS35, VPS54, VTN, WASHC5, WBP2, WDFY3, WDR11, WDR45B, WDR48, WDR77, XIAP, XPNPEP3, XPO1, XPO4, XPO7,
XPOT, XRCC4, XRCC5, XRCC6, XRN2, YAE1, YBX1, YBX3, YLPM1, YTHDC2, YTHDF2, YWHAB, YWHAE, YWHAG, YWHAQ, YWHAZ, ZC3H4, ZC3HAV1L, ZCCHC8, ZMPSTE24, ZNF207, ZNF326, ZNF510, ZNF638, ZNRD2,
ZWILCH
